interleukin-8-mediated signaling pathway
Rattus norvegicus, Gene Ontology annotations

The series of molecular signals initiated by interleukin-8 binding to its receptor on the surface of a cell, and ending with the regulation of a downstream cellular process, e.g. transcription.

Identifier: GO:0038112
Synonyms: IL-8-mediated signaling pathway; interleukin-8-mediated signalling pathway
Parent terms: is a cytokine-mediated signaling pathway; part of cellular response to interleukin-8
Aspect: biological process
Evidence codes: IEA electronic annotation; ISO sequence orthology

Genes annotated directly (1):
- Pik3ca (phosphatidylinositol-4,5-bisphosphate 3-kinase, catalytic subunit alpha): involved in, IEA; ISO

Genes annotated directly: involved in, ISO (4):
- Cxcr2 (C-X-C motif chemokine receptor 2)
- Gnai1 (G protein subunit alpha i1)
- Raf1 (Raf-1 proto-oncogene, serine/threonine kinase)
- Cxcr1 (C-X-C motif chemokine receptor 1)
